neuroblast differentiation
Drosophila melanogaster, Gene Ontology annotations

The process in which a relatively unspecialized cell acquires specialized features of a neuroblast. There are at least four stages through which the pluripotent cells of epiblast or blastula become neuroblasts.

Identifier: GO:0014016
Parent terms: is a cell differentiation; part of generation of neurons
Child terms with annotated genes: neuroblast fate commitment (34); neuroblast development (19)
Aspect: biological process
Evidence codes: IMP mutant phenotype

Genes annotated directly (6):
- jigr1 (jing interacting gene regulatory 1): involved in, IMP PMID:26000445
- pros (prospero): involved in, IMP PMID:18342578
- mir-92a (mir-92a stem loop): involved in, IMP PMID:26000445
- p53 (p53): involved in, IMP PMID:22140513
- mir-92b (mir-92b stem loop): involved in, IMP PMID:26000445
- brat (brain tumor): involved in, IMP PMID:29191977

Further genes annotated to more specific terms (46):
- abd-A (abdominal A)
- ac (achaete)
- amx (almondex)
- Antp (Antennapedia)
- arm (armadillo)
- ase (asense)
- cas (castor)
- Cph (Chronophage)
- CycE (Cyclin E)
- D (Dichaete)
- da (daughterless)
- Delta (delta)
- dpn (deadpan)
- Dr (Drop)
- ems (empty spiracles)
- en (engrailed)
- ham (hamlet)
- hb (hunchback)
- hkb (huckebein)
- ind (intermediate neuroblasts defective)
- insc (inscuteable)
- inv (invected)
- klu (klumpfuss)
- Kr (Kruppel)
- kuz (kuzbanian)
- l(1)sc (lethal of scute)
- mam (mastermind)
- mid (midline)
- mira (miranda)
- N (Notch)
- nab (nab)
- neur (neuralized)
- nkd (naked cuticle)
- numb (numb)
- osa (osa)
- pdm2 (POU domain protein 2)
- run (runt)
- sc (scute)
- spen (split ends)
- sqz (squeeze)
- stau (staufen)
- svp (seven up)
- tll (tailless)
- vnd (ventral nervous system defective)
- wg (wingless)
- zld (zelda)
